# lactose intolerance

Organism: Rattus norvegicus
Source: Alliance of Genome Resources disease annotations
Evidence codes: IEA electronic annotation

A carbohydrate metabolic disorder that is characterized by the impaired ability to digest lactose.

Associated genes (1):
- Mcm6 (minichromosome maintenance complex component 6): implicated via orthology, IEA based on MCM6 (Hsa)

Identifier: DOID:10604
Synonyms: alactasia; Dairy Product Intolerance; Hypolactasia; Lactose Malabsorption; LM - lactose malabsorption; milk sugar intolerance
Parent terms: is a carbohydrate metabolic disorder; is a Malabsorption Syndromes
